Set: protein localization to Golgi apparatus (GO:0034067)
Species: Danio rerio
Database: FishEnrichr library GO Biological Process GeneRIF Predicted zscore
Set type: genes predicted for the term from their co-expression with genes already linked to it

Genes (73):
abrab ahr2 atp1a1a.1 casp8 cav1 cavin1b cbfb ccdc80 cdh1 clcn2b clu col12a1a col12a1b creb3l2 csrp1a ctnna1 ctsk cyp26b1 ddit3 dpt egfra erbb2 fn1a fn1b foxo1a
fzd2 gna12a hspg2 igf2b il4r.1 il6st inppl1b irf3 itgb1a kdr kitlga krt8 lbx2 ltbp3 macf1a met mmp14b mmp15a mmp2 mmp9 myh10 myo1cb myog nes pappa2
pdgfra pdgfrb pdlim5a piezo1 plxnb2a.1 prdm5 quob rock2a runx1 scube3 sdc2 serpine1 sim1a smad1 tet1 tgfb1a tnfrsf1a tnpo2a trpv4 vclb vps39 wt1a zdhhc16a
